positive regulation of apoptotic process
Bos taurus, Gene Ontology annotations

Any process that activates or increases the frequency, rate or extent of cell death by apoptotic process.

Identifier: GO:0043065
Synonyms: up regulation of apoptosis; up-regulation of apoptosis; upregulation of apoptosis
Parent terms: is a regulation of apoptotic process; is a positive regulation of programmed cell death
Regulates: positively regulates apoptotic process
Child terms with annotated genes: positive regulation of muscle cell apoptotic process (7); positive regulation of myeloid cell apoptotic process (7); positive regulation of neuron apoptotic process (18); positive regulation of execution phase of apoptosis (11); positive regulation of epithelial cell apoptotic process (4); positive regulation of apoptotic process involved in development (2); positive regulation of leukocyte apoptotic process (14); positive regulation of anoikis (4); positive regulation of fibroblast apoptotic process (6); positive regulation of endothelial cell apoptotic process (10); positive regulation of apoptotic signaling pathway (52)
Aspect: biological process
Evidence codes: IBA biological aspect of ancestor; IEA electronic annotation; ISA sequence alignment; ISS sequence or structural similarity

Genes annotated directly (8):
- A0A3Q1MR62: involved in, IEA; IBA
- BNIP3 (BCL2 interacting protein 3): involved in, IEA; IBA
- BNIP3L (BCL2 interacting protein 3 like): involved in, IEA; ISS; IBA
- ING4 (inhibitor of growth family member 4): involved in, IBA; IEA; ISS
- KCNMA1 (potassium calcium-activated channel subfamily M alpha 1): involved in, ISA PMID:8973172
- MTCH2 (mitochondrial carrier 2): involved in, ISS; IBA; IEA
- PHLDA3 (pleckstrin homology like domain family A member 3): involved in, IEA; IBA
- TGM2 (transglutaminase 2): involved in, IEA; ISS; IBA

Genes annotated directly: involved in, IEA (82):
A0AAA9S9T4, A0AAF6ZDH4, ABL1, ADAMTSL4, AHCYL1, ANKRD1, ARL6IP5, ATF6, ATM, BAK1, BARD1, BBC3, BCL10, BCL2L11, BID, BMF, BOK, CALHM2, CASP2, CASP3, CASP9, CSRNP3, CTLA4, CTNNBL1, CTSD,
CYP1B1, DAB2IP, DAPK1, DDX20, DIABLO, E2F1, ECT2, EMILIN2, ERCC3, F1MNS7, FADD, FANK1, FOXO3, GADD45A, GADD45B, GRAMD4, HRK, HTT, IFIT2, IL6, IP6K2, IRF5, MAP3K20, MCU, MELK,
NCOA1, NET1, NEUROD1, NGFR, NLRC4, OLFM1, PDCD5, PHLDA1, PHLDA2, PMAIP1, PRR7, PYCARD, RBCK1, RIPK1, RIPK2, RNF122, RRP1B, RYBP, SCRIB, SIRT1, SPDEF, SPHK2, STK17A, STPG1, TCTN3,
TMC8, TNFRSF12A, TNFRSF8, TOP2A, UBE2Z, UTP11, ZNF622

Genes annotated directly: involved in, IBA (17):
LATS2 HTRA4 SAV1 A0A3Q1LRT3 BCL2A1 TFPT JMY UBD LATS1 CASP1 F1MV39 BCL2 MAP3K10 BCL2L10 HTRA1 LOC510798 BCL2L2

Genes annotated directly: involved in, IEA; ISS (5):
- GPLD1 (glycosylphosphatidylinositol specific phospholipase D1)
- SAP18 (Sin3A associated protein 18)
- SCIN (scinderin)
- HRG (histidine rich glycoprotein)
- TSC22D1 (TSC22 domain family member 1)

Genes annotated directly: involved in, IBA; IEA (5):
TRIM35 DUSP6 STK4 HTRA2 AIFM2

Genes annotated directly: involved in, ISS (16):
BCL6, CASP6, CLU, CTNNB1, DNAJA1, FAM162A, FLCN, FOXO1, GZMO, PDIA3, PIP5KL1, RACK1, RBM5, RNPS1, TNF, TP53

Genes annotated directly: involved in, ISS; IEA (13):
- OMA1 (OMA1 zinc metallopeptidase)
- BAX (BCL2 associated X, apoptosis regulator)
- IGFBP3 (insulin like growth factor binding protein 3)
- CLIP3 (CAP-Gly domain containing linker protein 3)
- MLLT11 (MLLT11 transcription factor 7 cofactor)
- PPID (peptidylprolyl isomerase D)
- QRICH1 (glutamine rich 1)
- C1QBP (complement C1q binding protein)
- SMPD1 (sphingomyelin phosphodiesterase 1)
- FOXL2 (forkhead box L2)
- DCUN1D3 (defective in cullin neddylation 1 domain containing 3)
- F2R (coagulation factor II thrombin receptor)
- RHOB (ras homolog family member B)

Further genes annotated to more specific terms (94):
RPS3, ECSCR, SP1, DLC1, ZC3H8, CD40LG, TPD52L1, IDO1, S100A9, BCL2L14, ATF4, NKX3-1, DDIT3, SIRT2, SIK1, SFPQ, GSN, WWOX, CD40, PTRH2, LTB, TP53BP2, ADRB2, STK17B, F3,
RAPGEF2, TNFSF15, CCL3, ANXA1, GSDME, TNFSF10, FBXW7, E2F3, NOTCH1, BCLAF1, TNFSF14, WNT5A, CCL2, CD274, FAP, LTA, THBS1, PAK2, GRN, GSK3A, IL12B, PIAS4, PLA2G1B, CDK5, S100A8,
CDK5R1, VNN1, MEF2C, TGFB1, ITGA4, PPP2R1B, INHBA, TGFB2, PRELID1, BRMS1, IFNG, TLE5, IL10, RILPL1, ADRB1, TNFRSF1A, CCL5, BECN1, TLR6, PML, NHERF1, ZC3H12A, STYXL1, CASP4, LCK,
CARM1, TNFSF11, BTG1, CDKN2A, CASP8, TP53BP1, PIK3CB, PTGIS, ADIPOQ, TRAF2, TRIM39, MYC, TP63, PLCG1, RNF183, CASP14, NACC2, PRKCI, PIK3CD
